Organism: Mus musculus
Source: Rat Genome Database disease ontology annotations
Evidence codes: IAGP association of genotype and phenotype; IDA direct assay; IEP expression pattern; IMP mutant phenotype; ISO sequence orthology

Genes annotated directly (135):
- Spop (speckle-type BTB/POZ protein): ISO from ClinVar PMID:25741868
- Pkd1 (polycystin 1, transient receptor potential channel interacting): ISO from ClinVar PMID:25741868
- Ryr1 (ryanodine receptor 1, skeletal muscle): ISO from ClinVar PMID:25741868
- Lrp5 (low density lipoprotein receptor-related protein 5): ISO from CTD; ISO from ClinVar PMID:11719191; ISO PMID:17002564 | treatment, ISO PMID:21977807; ISO PMID:22704852
- Ltf (lactotransferrin): ISO from CTD PMID:16648989
- Ofd1 (OFD1, centriole and centriolar satellite protein): ISO from ClinVar PMID:28289185
- Ptger4 (prostaglandin E receptor 4 (subtype EP4)): treatment, ISO PMID:16442794
- Igf2 (insulin-like growth factor 2): treatment, ISO PMID:12162999
- Ctnnb1 (catenin beta 1): ISO from ClinVar PMID:25741868
- Psma2 (proteasome subunit alpha 2): ISO from CTD PMID:18924182
- Nog (noggin): IMP PMID:12975477
- Golm1 (golgi membrane protein 1): ISO PMID:30396165 | treatment, IMP PMID:30396165
- Bcl2 (B cell leukemia/lymphoma 2): treatment, ISO PMID:22648569
- Atic (5-aminoimidazole-4-carboxamide ribonucleotide formyltransferase/IMP cyclohydrolase): ISO from CTD PMID:18924182
- Kl (klotho): IMP PMID:9363890; ISO from CTD PMID:9363890
- Cyp19a1 (cytochrome P450, family 19, subfamily a, polypeptide 1): ISO PMID:17002564; ISO from CTD PMID:20723554
- Fga (fibrinogen alpha chain): ISO from CTD PMID:18924182
- Tuba1b (tubulin, alpha 1B): ISO from CTD PMID:18924182
- Wnt1 (WNT family member 1): ISO from CTD; ISO from ClinVar PMID:23499309
- Kif22 (kinesin family member 22): ISO from ClinVar PMID:22152677
- Adcy5 (adenylate cyclase 5): ISO from CTD PMID:18029912
- Zdhhc13 (zinc finger, DHHC domain containing 13): ISO from CTD PMID:20548961
- Idh2 (isocitrate dehydrogenase 2 (NADP+), mitochondrial): ISO from CTD PMID:18924182
- Psma5 (proteasome subunit alpha 5): ISO from CTD PMID:18924182
- Rsu1 (Ras suppressor protein 1): ISO from CTD PMID:18924182
- U2af1 (U2 small nuclear ribonucleoprotein auxiliary factor (U2AF) 1): ISO from CTD PMID:18924182
- Mcm9 (minichromosome maintenance 9 homologous recombination repair factor): ISO from ClinVar PMID:31042289
- Igf1r (insulin-like growth factor I receptor): ISO PMID:18079194
- Arvcf (armadillo repeat gene deleted in velocardiofacial syndrome): ISO from ClinVar PMID:25741868
- Slc6a14 (solute carrier family 6 (neurotransmitter transporter), member 14): ISO PMID:28756021
- Mir152 (microRNA 152): ISO PMID:31492082
- Foxg1 (forkhead box G1): ISO from ClinVar PMID:19564653
- Alpl (alkaline phosphatase, liver/bone/kidney): ISO from ClinVar PMID:10679946
- Gc (vitamin D binding protein): ISO PMID:17002564
- Gsn (gelsolin): ISO from CTD PMID:18924182
- Oxct1 (3-oxoacid CoA transferase 1): ISO from CTD PMID:18924182
- Tnfrsf11a (tumor necrosis factor receptor superfamily, member 11a, NFKB activator): ISO PMID:17002564
- Gorab (golgin, RAB6-interacting): ISO from CTD PMID:18997784
- Antxr2 (anthrax toxin receptor 2): ISO from CTD PMID:12973667
- P4hb (prolyl 4-hydroxylase, beta polypeptide): ISO from CTD PMID:18924182
- Pdlim4 (PDZ and LIM domain 4): ISO from CTD; ISO from ClinVar | susceptibility, ISO from OMIM
- Sod2 (superoxide dismutase 2, mitochondrial): ISO from CTD PMID:18924182 | susceptibility, ISO PMID:26336112
- Esrra (estrogen related receptor, alpha): IMP PMID:19936213
- Ghr (growth hormone receptor): ISO PMID:19424739 | treatment, ISO PMID:17647196
- Col1a2 (collagen, type I, alpha 2): ISO from CTD; ISO from OMIM; ISO from ClinVar PMID:11007540
- Atm (ataxia telangiectasia mutated): IMP PMID:16644862
- Pomc (pro-opiomelanocortin-alpha): ISO from CTD PMID:19153526
- Mmp9 (matrix metallopeptidase 9): ISO PMID:19411568
- Ctsk (cathepsin K): IMP PMID:10469835
- Col1a1 (collagen, type I, alpha 1): ISO from CTD; ISO from OMIM; ISO from ClinVar PMID:10739762; 2 more | susceptibility, ISO PMID:23137636
- Lig4 (ligase IV, DNA, ATP-dependent): ISO from ClinVar PMID:11779494
- Ca2 (carbonic anhydrase 2): ISO from CTD PMID:18924182
- Fbn1 (fibrillin 1): ISO from ClinVar PMID:10464652
- Bmp2 (bone morphogenetic protein 2): ISO PMID:17002564 | treatment, ISO PMID:29698972
- Il1b (interleukin 1 beta): ISO PMID:22997530
- Tln1 (talin 1): ISO from CTD PMID:18924182
- Tgfb1 (transforming growth factor, beta 1): ISO from CTD PMID:12706579 | treatment, ISO PMID:17647196
- Cct2 (chaperonin containing TCP1 subunit 2): ISO from CTD PMID:18924182
- Hfe (homeostatic iron regulator): IMP PMID:26829642
- Pth (parathyroid hormone): ISO from CTD PMID:15710971; ISO PMID:22312238 | treatment, ISO PMID:23161222
- Eno1 (enolase 1, alpha non-neuron): ISO from CTD PMID:18924182
- Igf1 (insulin-like growth factor 1): IEP PMID:10499542; ISO PMID:1466160; ISO PMID:19424739 | treatment, ISO PMID:17647196
- Pls3 (plastin 3 (T-isoform)): IAGP from MouseDO; ISO from ClinVar PMID:24088043
- Bmp4 (bone morphogenetic protein 4): ISO from CTD PMID:36453845
- Asxl3 (ASXL transcriptional regulator 3): ISO from ClinVar PMID:25741868
- Esr1 (estrogen receptor 1 (alpha)): IEP PMID:21421090; ISO PMID:10773580; ISO PMID:16530497; 4 more | treatment, ISO PMID:16955786
- Scn9a (sodium channel, voltage-gated, type IX, alpha): ISO from ClinVar PMID:19763161
- Src (src proto-oncogene, non-receptor tyrosine kinase): ISO from ClinVar PMID:25741868
- Cyp24a1 (cytochrome P450, family 24, subfamily a, polypeptide 1): ISO from CTD PMID:22337913
- Irs2 (insulin receptor substrate 2): ISO PMID:22820932
- Il1a (interleukin 1 alpha): ISO PMID:10555884
- Nrip1 (nuclear receptor interacting protein 1): ISO PMID:16530497
- Atp1a3 (ATPase, Na+/K+ transporting, alpha 3 polypeptide): ISO from ClinVar PMID:25741868
- Il6ra (interleukin 6 receptor, alpha): ISO from CTD PMID:15995586
- Clec11a (C-type lectin domain family 11, member a): ISO from CTD PMID:27976999
- Lep (leptin): ISO PMID:21376149; ISO PMID:24250662 | treatment, ISO PMID:11459801; ISO PMID:12609558
- Abl1 (Abl proto-oncogene 1, non-receptor tyrosine kinase): IMP PMID:10700189
- Gapdh (glyceraldehyde-3-phosphate dehydrogenase): ISO from CTD PMID:18924182
- Myo1e (myosin IE): ISO from ClinVar PMID:28492532
- Dspp (dentin sialophosphoprotein): ISO PMID:23974864
- Atp4b (ATPase, H+/K+ exchanging, beta polypeptide): treatment, IMP PMID:26869358
- Tuba1c (tubulin, alpha 1C): ISO from CTD PMID:18924182
- Esr2 (estrogen receptor 2 (beta)): IEP PMID:21421090; ISO PMID:16530497 | susceptibility, ISO PMID:16777502; ISO PMID:22948905 | treatment, ISO PMID:16955786
- Sirt1 (sirtuin 1): treatment, ISO PMID:22555620; ISO PMID:25377437
- Fgb (fibrinogen beta chain): ISO from CTD PMID:18924182
- Ager (advanced glycosylation end product-specific receptor): IEP PMID:21542009; ISO PMID:22036861
- Satb2 (special AT-rich sequence binding protein 2): ISO from ClinVar PMID:25356970
- Lepr (leptin receptor): susceptibility, ISO PMID:23460508
- Ercc1 (excision repair cross-complementing rodent repair deficiency, complementation group 1): IMP PMID:23281008
- Gpc6 (glypican 6): ISO from CTD PMID:28869591
- Mettl3 (methyltransferase 3, N6-adenosine-methyltransferase complex catalytic subunit): ISO from CTD PMID:40716628
- Bglap (bone gamma carboxyglutamate protein): ISO PMID:15108065; ISO PMID:21550389 | susceptibility, ISO PMID:23137636 | treatment, ISO PMID:29698972
- Pcna (proliferating cell nuclear antigen): ISO PMID:22550338
- Actg1 (actin, gamma, cytoplasmic 1): ISO from CTD PMID:18924182
- Irs1 (insulin receptor substrate 1): ISO PMID:22820932
- Mcm8 (minichromosome maintenance 8 homologous recombination repair factor): ISO from ClinVar PMID:31042289
- Runx2 (runt related transcription factor 2): treatment, ISO PMID:29698972
- Park7 (Parkinson disease (autosomal recessive, early onset) 7): ISO from CTD PMID:18924182
- Il6 (interleukin 6): ISO from CTD PMID:15995586
- Ace (angiotensin I converting enzyme): ISO PMID:19590507
- Gh (growth hormone): ISO PMID:1466160
- Il1rn (interleukin 1 receptor antagonist): treatment, ISO PMID:8182127
- Igfbp3 (insulin-like growth factor binding protein 3): ISO PMID:9284698
- Mgll (monoglyceride lipase): ISO from CTD PMID:18924182
- Rab7b (RAB7B, member RAS oncogene family): ISO from CTD PMID:18924182
- Pgls (6-phosphogluconolactonase): ISO from CTD PMID:18924182
- Gpx1 (glutathione peroxidase 1): ISO from CTD PMID:18924182
- Plek (pleckstrin): ISO from CTD PMID:18924182
- Bax (BCL2-associated X protein): treatment, ISO PMID:22648569
- Ar (androgen receptor): treatment, IDA PMID:18847323; ISO PMID:14600402
- Calcr (calcitonin receptor): ISO from CTD; ISO from ClinVar PMID:25741868 | susceptibility, ISO from OMIM; ISO PMID:23137636
- Tpm4 (tropomyosin 4): ISO from CTD PMID:18924182
- Prdx3 (peroxiredoxin 3): ISO from CTD PMID:18924182
- Cyp17a1 (cytochrome P450, family 17, subfamily a, polypeptide 1): ISO PMID:17002564
- Pkm (pyruvate kinase, muscle): ISO from CTD PMID:18924182
- Cap1 (cyclase associated actin cytoskeleton regulatory protein 1): ISO from CTD PMID:18924182
- Cftr (CF transmembrane conductance regulator): ISO from ClinVar PMID:11168024; ISO PMID:28756021
- Mill1 (MHC I like leukocyte 1): ISO PMID:39674021
- Vcl (vinculin): ISO from CTD PMID:18924182
- Mapk14 (mitogen-activated protein kinase 14): treatment, ISO PMID:18442314
- Gsr (glutathione reductase): ISO PMID:19464221
- Cxcr4 (C-X-C motif chemokine receptor 4): ISO PMID:29882473
- Tpi1 (triosephosphate isomerase 1): ISO from CTD PMID:18924182
- Myc (Myc proto-oncogene, bHLH transcription factor): ISO PMID:22704852
- Tnfrsf11b (tumor necrosis factor receptor superfamily, member 11b (osteoprotegerin)): IAGP from MouseDO; ISO from CTD PMID:17667143 | treatment, ISO PMID:29698972
- Vdr (vitamin D (1,25-dihydroxyvitamin D3) receptor): IAGP from MouseDO; ISO from ClinVar PMID:25741868
- Daam2 (dishevelled associated activator of morphogenesis 2): ISO from CTD PMID:30598549
- Gstp1 (glutathione S-transferase, pi 1): ISO PMID:24593045
- Gpd2 (glycerol phosphate dehydrogenase 2, mitochondrial): ISO from CTD PMID:18924182
- Tnfsf11 (tumor necrosis factor (ligand) superfamily, member 11): IAGP from MouseDO; ISO PMID:17002564; ISO from CTD PMID:17882678
- Tnfrsf1b (tumor necrosis factor receptor superfamily, member 1b): ISO PMID:17002564
- Anxa2 (annexin A2): ISO from CTD PMID:18924182
- Wdr1 (WD repeat domain 1): ISO from CTD PMID:18924182
- Pnp2 (purine-nucleoside phosphorylase 2): ISO from CTD PMID:18924182
- Ren1 (renin 1 structural): ISO from CTD PMID:18847324

Genes annotated directly: IAGP from MouseDO (6):
Ciita, Id4, Ifngr1, Irak3, Ly6a, Terc

Genes annotated directly: ISO from ClinVar (7):
Chd5 Kif5b Mir2861 Scn2a Serpinf1 Slc34a3 Sorbs1

Shown not to apply (3):
- Esr1 : no association, ISO PMID:17953702
- Sod2 : no association, ISO PMID:26336112
- Vdr : no association, ISO PMID:16713399

Further genes annotated to more specific terms (18):
- Acp5 (acid phosphatase 5, tartrate resistant)
- Bmp15 (bone morphogenetic protein 15)
- Cat (catalase)
- Copb2 (COPI coat complex subunit beta 2)
- Fdps (farnesyl diphosphate synthetase)
- Fgf23 (fibroblast growth factor 23)
- Hif1a (hypoxia inducible factor 1, alpha subunit)
- Ifih1 (interferon induced with helicase C domain 1)
- Il7 (interleukin 7)
- Mmp14 (matrix metallopeptidase 14 (membrane-inserted))
- Mtnr1a (melatonin receptor 1A)
- Nfatc1 (nuclear factor of activated T cells, cytoplasmic, calcineurin dependent 1)
- Nherf1 (NHERF family PDZ scaffold protein 1)
- Ptk2b (PTK2 protein tyrosine kinase 2 beta)
- Rigi (RNA sensor RIG-I)
- Slc34a1 (solute carrier family 34 (sodium phosphate), member 1)
- Slc5a2 (solute carrier family 5 (sodium/glucose cotransporter), member 2)
- Tnf (tumor necrosis factor)

Disease: osteoporosis
A bone resorption disease characterized by decreased density of normally mineralized bone which results in the thinning of bone tissue and decreased mechanical strength.
Identifier: DOID:11476
Synonyms: age-related bone loss; age-related bone losses; age-related osteoporoses; age related osteoporosis; involutional osteoporosis; Osteoporoses
Parent terms: is a bone resorption disease; is a Metabolic Bone Diseases; is a Diseases of the Aged
Child terms with annotated genes: glucocorticoid-induced osteoporosis (1); hypophosphatemic nephrolithiasis/osteoporosis (3); Winchester syndrome (1); idiopathic juvenile osteoporosis (2); Osteoporosis, Childhood- or Juvenile-Onset, with Developmental Delay (1); Postmenopausal Osteoporosis (27); Singleton Merten Syndrome (2)
